Organism: Xenopus laevis
Source: Gene Ontology annotations
Aspect: molecular function
Evidence codes: IEA electronic annotation

Genes annotated directly (1):
- adrb1.L (adrenoceptor beta 1 L homeolog): enables, IEA

GO term: beta1-adrenergic receptor activity
Combining with epinephrine or norepinephrine to initiate a change in cell activity via activation of a G protein, with pharmacological characteristics of beta1-adrenergic receptors.
Identifier: GO:0004940
Synonyms: beta1 adrenoceptor
Parent terms: is a beta-adrenergic receptor activity
